GO term: 1-phosphatidylinositol-4-phosphate 5-kinase activity
Species: Mus musculus
Database: Gene Ontology annotations
Description: Catalysis of the reaction: a 1-phosphatidyl-1D-myo-inositol 4-phosphate + ATP = a 1-phosphatidyl-1D-myo-inositol 4,5-bisphosphate + ADP + H+.
Identifier: GO:0016308
Synonyms: PIP5K
Parent terms: is a phosphatidylinositol kinase activity
Aspect: molecular function
Evidence codes: EXP inferred from experiment; IBA biological aspect of ancestor; IDA direct assay; IEA electronic annotation; IGI genetic interaction; IMP mutant phenotype; ISO sequence orthology; ISS sequence or structural similarity

Genes annotated directly (8):
- Pip4k2b (phosphatidylinositol-5-phosphate 4-kinase, type II, beta): enables, ISS; IEA; ISO; ISO PMID:9038203
- Pip5k1a (phosphatidylinositol-4-phosphate 5-kinase, type 1 alpha): enables, IGI with Pip5k1c (occurs in brain) PMID:20622009; IMP PMID:27739494; IDA PMID:8798574; EXP PMID:9535851; 3 more
- Pip4k2a (phosphatidylinositol-5-phosphate 4-kinase, type II, alpha): enables, ISS; IEA; ISO
- Pip5k1c (phosphatidylinositol-4-phosphate 5-kinase, type 1 gamma): enables, IDA PMID:14741049; IDA (occurs in brain) PMID:20622009; IMP (occurs in brain) PMID:20622009; IDA PMID:22942276; 4 more
- Pikfyve (phosphoinositide kinase, FYVE type zinc finger containing): enables, IDA PMID:9858586; IEA
- Pip4k2c (phosphatidylinositol-5-phosphate 4-kinase, type II, gamma): enables, ISS; ISO; IEA
- Pip5k1b (phosphatidylinositol-4-phosphate 5-kinase, type 1 beta): enables, IGI with Pip5k1c (occurs in brain) PMID:20622009; IDA PMID:22942276; IDA PMID:8798574; IDA PMID:9367159; 3 more
- Pip5kl1 (phosphatidylinositol-4-phosphate 5-kinase-like 1): enables, IDA PMID:14701839; IBA
